Organism: Arabidopsis thaliana
Source: Gene Ontology annotations
Aspect: biological process
Further genes annotated only to more specific terms: 304
Evidence codes: IBA biological aspect of ancestor; IEA electronic annotation; IMP mutant phenotype

Genes annotated directly (2):
- AT3G05320 (O-fucosyltransferase family protein): acts upstream of or within, IMP PMID:29467178 | involved in, IBA
- ARPN (plantacyanin): acts upstream of or within, IMP PMID:15908590

Genes annotated directly: involved in, IEA (7):
- AT1G07870 (Protein kinase superfamily protein)
- AT4G13190 (Protein kinase superfamily protein)
- AT3G02810 (Protein kinase superfamily protein)
- ASG5 (Protein kinase superfamily protein)
- AT5G16500 (Protein kinase superfamily protein)
- AT1G76370 (Protein kinase superfamily protein)
- AT2G28590 (Protein kinase superfamily protein)

GO term: pollination
The cascade of biological processes occurring in plants beginning when the pollen lands on the female reproductive organs of a plant and continuing up to, but not including, fertilization, as defined by sperm-egg cell fusion.
Identifier: GO:0009856
Parent terms: is a reproductive process; part of multi-multicellular organism process
Child terms with annotated genes: pollen germination (70); pollen-pistil interaction (37); synergid death (5); pollen tube reception (11); pollen tube development (231)
